Spinocerebellar Ataxia and Plaque-Like Deposits
Rattus norvegicus, Rat Genome Database disease ontology annotations

Identifier: DOID:9008393
Parent terms: is a Spinocerebellar Ataxias
Evidence codes: ISO sequence orthology

Genes annotated directly (1):
- Prnp (prion protein): ISO from ClinVar PMID:10050890
